Atxn1
Mus musculus, miEAA, NPInter mature

microRNAs (10):
mmu-miR-103-3p, mmu-miR-107-3p, mmu-miR-25-3p, mmu-miR-32-5p, mmu-miR-329-3p, mmu-miR-362-3p, mmu-miR-363-3p, mmu-miR-367-3p, mmu-miR-92a-3p, mmu-miR-92b-3p
